Organism: Bos taurus
Source: Gene Ontology annotations
Aspect: molecular function
Evidence codes: IEA electronic annotation

Genes annotated directly (1):
- SMOX: enables, IEA

GO term: spermine oxidase activity
Catalysis of the reaction: H2O + O2 + spermine = 3-aminopropanal + H2O2 + spermidine. Weak activity with N(1)-acetylspermine. The Arabidopsis thaliana enzyme converts norspermine to norspermidine.
Identifier: GO:0052901
Parent terms: is a polyamine oxidase activity
